systemic scleroderma
Homo sapiens, Harmonizome dataset DISEASES Experimental Gene-Disease Association Evidence Scores

A scleroderma that is characterized by fibrosis (or hardening) of the skin and major organs, as well as vascular alterations, and autoantibodies.. A chronic multi-system disorder of CONNECTIVE TISSUE. It is characterized by SCLEROSIS in the SKIN, the LUNGS, the HEART, the GASTROINTESTINAL TRACT, the KIDNEYS, and the MUSCULOSKELETAL SYSTEM. Other important features include diseased small BLOOD VESSELS and AUTOANTIBODIES. The disorder is named for its most prominent feature (hard skin), and classified into subsets by the extent of skin thickening: LIMITED SCLERODERMA and DIFFUSE SCLERODERMA. (Experimental Factor Ontology, EFO_0000717)

Set type: disease
Association: gene-disease associations by integrating evidence from experimental studies
Measurement: genetic association by data aggregation from genome-wide association and other genetic association studies

Genes (26):
- HLA-DPA1 (major histocompatibility complex, class II, DP alpha 1)
- STAT4 (signal transducer and activator of transcription 4)
- HLA-DQA1 (major histocompatibility complex, class II, DQ alpha 1)
- TNPO3 (transportin 3)
- NOTCH4 (notch receptor 4)
- PSORS1C2 (psoriasis susceptibility 1 candidate 2)
- PSORS1C1 (psoriasis susceptibility 1 candidate 1)
- TNIP1 (TNFAIP3 interacting protein 1)
- MICB (MHC class I polypeptide-related sequence B)
- MICA (MHC class I polypeptide-related sequence A)
- TNXB (tenascin XB)
- ATF6B (activating transcription factor 6 beta)
- ZC3H10 (zinc finger CCCH-type containing 10)
- HLA-DQA2 (major histocompatibility complex, class II, DQ alpha 2)
- PRRC2A (proline rich coiled-coil 2A)
- PRRT1 (proline rich transmembrane protein 1)
- SOX5 (SRY-box transcription factor 5)
- HLA-DPB1 (major histocompatibility complex, class II, DP beta 1)
- CDH7 (cadherin 7)
- HLA-DPB2 (major histocompatibility complex, class II, DP beta 2 (pseudogene))
- HSPA1L (heat shock protein family A (Hsp70) member 1 like)
- IRF5 (interferon regulatory factor 5)
- MUC21 (mucin 21, cell surface associated)
- GRB10 (growth factor receptor bound protein 10)
- CD247 (CD247 molecule)
- WHR1 (winged helix repair factor 1)
